Organism: Homo sapiens
Source: Harmonizome dataset HMDB Metabolites of Enzymes
Set type: metabolite
Association: protein-metabolite associations by manual literature curation
Measurement: association by literature curation

Genes (39):
- B3GALT5 (beta-1,3-galactosyltransferase 5)
- B3GNT5 (UDP-GlcNAc:betaGal beta-1,3-N-acetylglucosaminyltransferase 5)
- CD1A (CD1a molecule)
- CD1B (CD1b molecule)
- CD1C (CD1c molecule)
- CD1D (CD1d molecule)
- CD1E (CD1e molecule)
- CPTP (ceramide-1-phosphate transfer protein)
- GBA2 (glucosylceramidase beta 2)
- GBGT1 (globoside alpha-1,3-N-acetylgalactosaminyltransferase 1 (FORS blood group))
- GLTP (glycolipid transfer protein)
- GLTPD2 (glycolipid transfer protein domain containing 2)
- GM2A (ganglioside GM2 activator)
- GPAA1 (glycosylphosphatidylinositol anchor attachment 1)
- LBP (lipopolysaccharide binding protein)
- NPC2 (NPC intracellular cholesterol transporter 2)
- PIGA (phosphatidylinositol glycan anchor biosynthesis class A)
- PIGB (phosphatidylinositol glycan anchor biosynthesis class B)
- PIGC (phosphatidylinositol glycan anchor biosynthesis class C)
- PIGF (phosphatidylinositol glycan anchor biosynthesis class F)
- PIGG (phosphatidylinositol glycan anchor biosynthesis class G (EMM blood group))
- PIGH (phosphatidylinositol glycan anchor biosynthesis class H)
- PIGK (phosphatidylinositol glycan anchor biosynthesis class K)
- PIGL (phosphatidylinositol glycan anchor biosynthesis class L)
- PIGM (phosphatidylinositol glycan anchor biosynthesis class M)
- PIGN (phosphatidylinositol glycan anchor biosynthesis class N)
- PIGO (phosphatidylinositol glycan anchor biosynthesis class O)
- PIGP (phosphatidylinositol glycan anchor biosynthesis class P)
- PIGQ (phosphatidylinositol glycan anchor biosynthesis class Q)
- PIGS (phosphatidylinositol glycan anchor biosynthesis class S)
- PIGT (phosphatidylinositol glycan anchor biosynthesis class T)
- PIGU (phosphatidylinositol glycan anchor biosynthesis class U)
- PIGV (phosphatidylinositol glycan anchor biosynthesis class V)
- PIGW (phosphatidylinositol glycan anchor biosynthesis class W)
- PIGX (phosphatidylinositol glycan anchor biosynthesis class X)
- PIGY (phosphatidylinositol glycan anchor biosynthesis class Y)
- PIGZ (phosphatidylinositol glycan anchor biosynthesis class Z (Gwada blood group))
- PLEKHA8 (pleckstrin homology domain containing A8)
- PLEKHA8P1 (pleckstrin homology domain containing A8 pseudogene 1)

Gene set: Ganglioside GM3 (d18:0/16:0)
Link: http://www.hmdb.ca/metabolites/HMDB11915
